Organism: Homo sapiens
Source: DISEASES (Jensen lab), knowledge channel; confidence from 1 to 5

Genes annotated directly: confidence 5, MedlinePlus (9):
- AKT1 (AKT serine/threonine kinase 1)
- KLLN (killin, p53 regulated DNA replication inhibitor)
- PIK3CA (phosphatidylinositol-4,5-bisphosphate 3-kinase catalytic subunit alpha)
- PTEN (phosphatase and tensin homolog)
- SDHB (succinate dehydrogenase complex iron sulfur subunit B)
- SDHC (succinate dehydrogenase complex subunit C)
- SDHD (succinate dehydrogenase complex subunit D)
- SEC23B (SEC23 homolog B, COPII component)
- WWP1 (WW domain containing E3 ubiquitin protein ligase 1)

Term: Cowden syndrome 1
A Cowden syndrome that is characterized by macrocephaly, multiple noncancerous tumors and hamartomas, and dark freckles on the penis, and has material basis in heterozygous germline mutation in the PTEN gene on chromosome 10q23.
Identifier: DOID:0050657
Synonyms: BZS; CS; CWS1; macrocephaly, multiple lipomas and hemangiomata; macrocephaly, pseudopapilledema and multiple hemangiomas; macrocephaly, pseudopapilledema, and multiple hemangiomata
Parent terms: is a autosomal dominant disease; is a hemangioma; is a Cowden syndrome; is a Multiple Primary Neoplasms; is a Macrocephaly; is a Hereditary Neoplastic Syndromes
